# brain metastasis

Organism: Rattus norvegicus
Source: Rat Genome Database disease ontology annotations
Evidence codes: ISO sequence orthology

This disease involves transfer of a neoplasm from its primary site to the brain.

Genes annotated directly (2):
- Pcdh1 (protocadherin 1): disease progression, ISO PMID:39047401
- Top2a (DNA topoisomerase II alpha): susceptibility, ISO PMID:26617887

Identifier: DOID:9009409
Synonyms: BM; brain metastases; metastatic brain disease
Parent terms: is a brain cancer; is a Neoplasm Metastasis
